GO term: negative regulation of photoreceptor cell differentiation
Species: Danio rerio
Database: Gene Ontology annotations
Description: Any process that stops, prevents, or reduces the frequency, rate or extent of photoreceptor cell differentiation. An example of this process is found in Drosophila melanogaster.
Identifier: GO:0046533
Synonyms: down regulation of photoreceptor cell differentiation; down regulation of photoreceptor differentiation; down-regulation of photoreceptor cell differentiation; down-regulation of photoreceptor differentiation; downregulation of photoreceptor cell differentiation; downregulation of photoreceptor differentiation
Parent terms: is a negative regulation of neuron differentiation; is a regulation of photoreceptor cell differentiation; is a negative regulation of multicellular organismal process
Regulates: negatively regulates photoreceptor cell differentiation
Aspect: biological process
Evidence codes: ISS sequence or structural similarity

Genes annotated directly (2):
- dlx1a (distal-less homeobox 1a): involved in, ISS
- dlx2a (distal-less homeobox 2a): involved in, ISS
